microRNA set: interleukin-1, type II receptor binding (GO:0005151)
Species: Mus musculus
Database: miEAA, GO Annotations indirect mature

microRNAs (4):
mmu-miR-125a-5p, mmu-miR-125b-5p, mmu-miR-351-5p, mmu-miR-670-5p
